Organism: Homo sapiens
Source: miEAA, GO Annotations indirect mature

microRNAs (410):
hsa-let-7a-2-3p, hsa-let-7a-5p, hsa-let-7b-5p, hsa-let-7c-3p, hsa-let-7c-5p, hsa-let-7d-5p, hsa-let-7e-5p, hsa-let-7f-5p, hsa-let-7g-3p, hsa-let-7g-5p, hsa-let-7i-5p, hsa-miR-1-3p, hsa-miR-101-3p, hsa-miR-101-5p, hsa-miR-103a-3p, hsa-miR-105-5p, hsa-miR-106a-5p, hsa-miR-106b-5p, hsa-miR-107, hsa-miR-10a-3p, hsa-miR-10a-5p, hsa-miR-10b-5p, hsa-miR-1207-5p, hsa-miR-1233-3p, hsa-miR-1238-3p,
hsa-miR-124-3p, hsa-miR-1244, hsa-miR-1245b-3p, hsa-miR-1247-5p, hsa-miR-1248, hsa-miR-1252-3p, hsa-miR-125a-3p, hsa-miR-125a-5p, hsa-miR-125b-5p, hsa-miR-126-5p, hsa-miR-1260b, hsa-miR-1265, hsa-miR-127-3p, hsa-miR-1270, hsa-miR-1277-5p, hsa-miR-129-1-3p, hsa-miR-129-2-3p, hsa-miR-1290, hsa-miR-1294, hsa-miR-1296-3p, hsa-miR-1297, hsa-miR-1303, hsa-miR-1304-5p, hsa-miR-130a-3p, hsa-miR-130b-3p,
hsa-miR-1323, hsa-miR-1343-5p, hsa-miR-135a-5p, hsa-miR-135b-5p, hsa-miR-136-5p, hsa-miR-138-5p, hsa-miR-140-5p, hsa-miR-142-3p, hsa-miR-145-5p, hsa-miR-146a-5p, hsa-miR-146b-5p, hsa-miR-1470, hsa-miR-148a-3p, hsa-miR-148a-5p, hsa-miR-148b-3p, hsa-miR-151a-5p, hsa-miR-152-3p, hsa-miR-154-5p, hsa-miR-155-5p, hsa-miR-15a-5p, hsa-miR-15b-5p, hsa-miR-16-1-3p, hsa-miR-16-2-3p, hsa-miR-16-5p, hsa-miR-17-3p,
hsa-miR-17-5p, hsa-miR-181a-2-3p, hsa-miR-181a-5p, hsa-miR-181b-5p, hsa-miR-181c-5p, hsa-miR-181d-5p, hsa-miR-1827, hsa-miR-184, hsa-miR-185-5p, hsa-miR-186-5p, hsa-miR-187-5p, hsa-miR-18a-5p, hsa-miR-190a-3p, hsa-miR-1910-3p, hsa-miR-194-5p, hsa-miR-195-3p, hsa-miR-195-5p, hsa-miR-196a-5p, hsa-miR-196b-5p, hsa-miR-198, hsa-miR-199a-5p, hsa-miR-19a-3p, hsa-miR-19a-5p, hsa-miR-19b-1-5p, hsa-miR-19b-2-5p,
hsa-miR-19b-3p, hsa-miR-202-3p, hsa-miR-204-5p, hsa-miR-2052, hsa-miR-206, hsa-miR-20a-5p, hsa-miR-21-5p, hsa-miR-2113, hsa-miR-212-3p, hsa-miR-219a-5p, hsa-miR-222-3p, hsa-miR-222-5p, hsa-miR-223-5p, hsa-miR-2276-3p, hsa-miR-2392, hsa-miR-23a-3p, hsa-miR-23b-3p, hsa-miR-24-3p, hsa-miR-25-3p, hsa-miR-25-5p, hsa-miR-2682-5p, hsa-miR-26a-5p, hsa-miR-26b-5p, hsa-miR-27a-3p, hsa-miR-27a-5p,
hsa-miR-298, hsa-miR-29a-3p, hsa-miR-29b-3p, hsa-miR-300, hsa-miR-301a-3p, hsa-miR-301b-3p, hsa-miR-302a-5p, hsa-miR-30a-3p, hsa-miR-30a-5p, hsa-miR-30c-5p, hsa-miR-30d-3p, hsa-miR-30d-5p, hsa-miR-30e-3p, hsa-miR-3133, hsa-miR-3136-3p, hsa-miR-3143, hsa-miR-3150a-3p, hsa-miR-3157-5p, hsa-miR-3159, hsa-miR-3163, hsa-miR-3167, hsa-miR-3175, hsa-miR-3191-5p, hsa-miR-3194-3p, hsa-miR-3199,
hsa-miR-32-5p, hsa-miR-320a-3p, hsa-miR-320b, hsa-miR-323a-3p, hsa-miR-324-3p, hsa-miR-326, hsa-miR-328-3p, hsa-miR-329-3p, hsa-miR-330-5p, hsa-miR-335-3p, hsa-miR-335-5p, hsa-miR-338-5p, hsa-miR-33a-5p, hsa-miR-33b-3p, hsa-miR-33b-5p, hsa-miR-340-5p, hsa-miR-342-3p, hsa-miR-34a-3p, hsa-miR-34a-5p, hsa-miR-34b-3p, hsa-miR-34b-5p, hsa-miR-34c-5p, hsa-miR-3529-3p, hsa-miR-3606-3p, hsa-miR-361-5p,
hsa-miR-362-3p, hsa-miR-363-3p, hsa-miR-365a-5p, hsa-miR-365b-5p, hsa-miR-3662, hsa-miR-3666, hsa-miR-3667-3p, hsa-miR-367-3p, hsa-miR-3680-5p, hsa-miR-3682-3p, hsa-miR-3688-3p, hsa-miR-3691-5p, hsa-miR-370-3p, hsa-miR-3714, hsa-miR-371a-3p, hsa-miR-373-3p, hsa-miR-375-3p, hsa-miR-376a-2-5p, hsa-miR-376b-5p, hsa-miR-376c-5p, hsa-miR-377-3p, hsa-miR-377-5p, hsa-miR-378a-3p, hsa-miR-381-3p, hsa-miR-3910,
hsa-miR-3919, hsa-miR-3927-3p, hsa-miR-3942-3p, hsa-miR-3944-5p, hsa-miR-3978, hsa-miR-423-5p, hsa-miR-424-5p, hsa-miR-4257, hsa-miR-4261, hsa-miR-4262, hsa-miR-4270, hsa-miR-4289, hsa-miR-429, hsa-miR-4292, hsa-miR-4295, hsa-miR-4306, hsa-miR-4316, hsa-miR-4318, hsa-miR-4418, hsa-miR-4426, hsa-miR-4432, hsa-miR-4434, hsa-miR-4441, hsa-miR-4445-5p, hsa-miR-4450,
hsa-miR-4458, hsa-miR-4469, hsa-miR-449a, hsa-miR-449c-5p, hsa-miR-4500, hsa-miR-4510, hsa-miR-4516, hsa-miR-451a, hsa-miR-4531, hsa-miR-454-3p, hsa-miR-455-3p, hsa-miR-4644, hsa-miR-4647, hsa-miR-4662b, hsa-miR-4667-3p, hsa-miR-4667-5p, hsa-miR-4668-3p, hsa-miR-4668-5p, hsa-miR-4677-3p, hsa-miR-4685-5p, hsa-miR-4691-3p, hsa-miR-4691-5p, hsa-miR-4693-3p, hsa-miR-4696, hsa-miR-4699-3p,
hsa-miR-4700-5p, hsa-miR-4705, hsa-miR-4708-3p, hsa-miR-4709-5p, hsa-miR-4719, hsa-miR-4720-3p, hsa-miR-4727-3p, hsa-miR-4736, hsa-miR-4738-3p, hsa-miR-4752, hsa-miR-4762-5p, hsa-miR-4763-3p, hsa-miR-4766-5p, hsa-miR-4772-3p, hsa-miR-4775, hsa-miR-4782-3p, hsa-miR-4793-5p, hsa-miR-4796-3p, hsa-miR-4797-5p, hsa-miR-4798-3p, hsa-miR-4804-3p, hsa-miR-485-5p, hsa-miR-487b-3p, hsa-miR-490-3p, hsa-miR-490-5p,
hsa-miR-491-5p, hsa-miR-493-5p, hsa-miR-494-3p, hsa-miR-495-3p, hsa-miR-497-5p, hsa-miR-5003-3p, hsa-miR-5009-3p, hsa-miR-5011-5p, hsa-miR-504-3p, hsa-miR-504-5p, hsa-miR-506-3p, hsa-miR-506-5p, hsa-miR-508-3p, hsa-miR-509-3-5p, hsa-miR-509-5p, hsa-miR-5100, hsa-miR-511-3p, hsa-miR-512-5p, hsa-miR-513a-3p, hsa-miR-513c-3p, hsa-miR-513c-5p, hsa-miR-514b-5p, hsa-miR-515-5p, hsa-miR-516a-5p, hsa-miR-518c-5p,
hsa-miR-5192, hsa-miR-5196-3p, hsa-miR-5197-5p, hsa-miR-519e-5p, hsa-miR-524-5p, hsa-miR-543, hsa-miR-544a, hsa-miR-545-3p, hsa-miR-548ac, hsa-miR-548ah-3p, hsa-miR-548am-3p, hsa-miR-548ar-3p, hsa-miR-548au-3p, hsa-miR-548bb-3p, hsa-miR-548d-3p, hsa-miR-548h-3p, hsa-miR-548o-3p, hsa-miR-548z, hsa-miR-550a-3p, hsa-miR-5580-3p, hsa-miR-561-3p, hsa-miR-5680, hsa-miR-5681b, hsa-miR-5691, hsa-miR-5703,
hsa-miR-582-3p, hsa-miR-583, hsa-miR-586, hsa-miR-591, hsa-miR-592, hsa-miR-599, hsa-miR-6079, hsa-miR-6081, hsa-miR-6083, hsa-miR-6086, hsa-miR-620, hsa-miR-622, hsa-miR-624-3p, hsa-miR-627-3p, hsa-miR-629-3p, hsa-miR-633, hsa-miR-648, hsa-miR-6502-3p, hsa-miR-6507-3p, hsa-miR-6509-3p, hsa-miR-651-5p, hsa-miR-6510-5p, hsa-miR-6511a-5p, hsa-miR-655-5p, hsa-miR-663b,
hsa-miR-670-3p, hsa-miR-6731-5p, hsa-miR-6734-3p, hsa-miR-6738-3p, hsa-miR-6749-3p, hsa-miR-6754-5p, hsa-miR-6756-3p, hsa-miR-6760-5p, hsa-miR-6763-5p, hsa-miR-6764-3p, hsa-miR-6765-5p, hsa-miR-6766-3p, hsa-miR-6770-5p, hsa-miR-6791-5p, hsa-miR-6792-3p, hsa-miR-6805-3p, hsa-miR-6824-3p, hsa-miR-6825-5p, hsa-miR-6830-3p, hsa-miR-6831-5p, hsa-miR-6833-5p, hsa-miR-6837-5p, hsa-miR-6838-5p, hsa-miR-6845-3p, hsa-miR-6847-5p,
hsa-miR-6852-5p, hsa-miR-6857-5p, hsa-miR-6869-5p, hsa-miR-6878-5p, hsa-miR-6884-3p, hsa-miR-7-5p, hsa-miR-7108-5p, hsa-miR-7113-5p, hsa-miR-7150, hsa-miR-7153-5p, hsa-miR-7155-3p, hsa-miR-744-5p, hsa-miR-760, hsa-miR-8052, hsa-miR-8056, hsa-miR-8066, hsa-miR-8074, hsa-miR-8080, hsa-miR-8085, hsa-miR-8089, hsa-miR-8485, hsa-miR-876-5p, hsa-miR-877-3p, hsa-miR-889-5p, hsa-miR-892c-5p,
hsa-miR-92a-1-5p, hsa-miR-92a-2-5p, hsa-miR-92a-3p, hsa-miR-92b-3p, hsa-miR-93-5p, hsa-miR-939-5p, hsa-miR-940, hsa-miR-95-5p, hsa-miR-98-5p, hsa-miR-99a-5p

microRNA set: regulation of cell cycle process (GO:0010564)
